# LINC02085

Organism: Homo sapiens
Source: Enrichr library lncHUB lncRNA Co-Expression
Set type: genes whose expression correlates most with the named gene across public RNA-seq samples
Resource: https://amp.pharm.mssm.edu/lnchub/

Genes (100):
- ACBD3 (acyl-CoA binding domain containing 3)
- ADCY1 (adenylate cyclase 1)
- ANKEF1 (ankyrin repeat and EF-hand domain containing 1)
- ANKRD50 (ankyrin repeat domain 50)
- ARSG (arylsulfatase G)
- ATOSA (atos homolog A)
- BLZF1 (basic leucine zipper nuclear factor 1)
- BMPR1B (bone morphogenetic protein receptor type 1B)
- BROX (BRO1 domain and CAAX motif containing)
- BZW1 (basic leucine zipper and W2 domains 1)
- C17orf58 (chromosome 17 open reading frame 58)
- CASD1 (CAS1 domain sialic acid O acetyltransferase 1)
- CELSR1 (cadherin EGF LAG seven-pass G-type receptor 1)
- CERS6 (ceramide synthase 6)
- CT62 (cancer/testis associated 62)
- CYP4Z1 (cytochrome P450 family 4 subfamily Z member 1)
- DCAF6 (DDB1 and CUL4 associated factor 6)
- DCPH1 (damage control phosphatase 1)
- DENND1B (DENN domain containing 1B)
- ELOVL5 (ELOVL fatty acid elongase 5)
- ELP2 (elongator acetyltransferase complex subunit 2)
- EPRS1 (glutamyl-prolyl-tRNA synthetase 1)
- ESR1 (estrogen receptor 1)
- EXOC8 (exocyst complex component 8)
- FAM135B (family with sequence similarity 135 member B)
- FAM241A (family with sequence similarity 241 member A)
- FBXO28 (F-box protein 28)
- FSIP1 (fibrous sheath interacting protein 1)
- FUT8 (fucosyltransferase 8)
- GASK1B (golgi associated kinase 1B)
- GATA3 (GATA binding protein 3)
- GGPS1 (geranylgeranyl diphosphate synthase 1)
- GOLPH3L (golgi phosphoprotein 3 like)
- GPD2 (glycerol-3-phosphate dehydrogenase 2)
- HEATR1 (HEAT repeat containing 1)
- HHAT (hedgehog acyltransferase)
- IARS2 (isoleucyl-tRNA synthetase 2, mitochondrial)
- IL6ST (interleukin 6 cytokine family signal transducer)
- INTS7 (integrator complex subunit 7)
- IRX5 (iroquois homeobox 5)
- KCNJ3 (potassium inwardly rectifying channel subfamily J member 3)
- KIAA0040 (KIAA0040)
- KLHL12 (kelch like family member 12)
- KPNA6 (karyopherin subunit alpha 6)
- LMX1B (LIM homeobox transcription factor 1 beta)
- MAPKAPK2 (MAPK activated protein kinase 2)
- MIPOL1 (mirror-image polydactyly 1)
- MYO6 (myosin VI)
- NAT1 (N-acetyltransferase 1)
- NFKBIZ (NFKB inhibitor zeta)
- NHERF1 (NHERF family PDZ scaffold protein 1)
- NOL11 (nucleolar protein 11)
- NVL (nuclear VCP like)
- NXPE3 (neurexophilin and PC-esterase domain family member 3)
- PBX1 (PBX homeobox 1)
- PKIB (cAMP-dependent protein kinase inhibitor beta)
- PLEKHF2 (pleckstrin homology and FYVE domain containing 2)
- PPP2R5A (protein phosphatase 2 regulatory subunit B'alpha)
- PPP6C (protein phosphatase 6 catalytic subunit)
- PRKACB (protein kinase cAMP-activated catalytic subunit beta)
- PRRC1 (proline rich coiled-coil 1)
- PSMD12 (proteasome 26S subunit, non-ATPase 12)
- PTP4A2 (protein tyrosine phosphatase 4A2)
- RAB3GAP2 (RAB3 GTPase activating non-catalytic protein subunit 2)
- RABEP1 (rabaptin, RAB GTPase binding effector protein 1)
- RAD21L1 (RAD21 cohesin complex component like 1)
- RALGPS2 (Ral GEF with PH domain and SH3 binding motif 2)
- RBBP5 (RB binding protein 5, histone lysine methyltransferase complex subunit)
- RERG (RAS like estrogen regulated growth inhibitor)
- RHOH (ras homolog family member H)
- RNPEP (arginyl aminopeptidase)
- S100G (S100 calcium binding protein G)
- SEC24D (SEC24 homolog D, COPII component)
- SIDT1 (SID1 transmembrane family member 1)
- SLC19A2 (solute carrier family 19 member 2)
- SLC1A1 (solute carrier family 1 member 1)
- SLC30A8 (solute carrier family 30 member 8)
- SLC39A6 (solute carrier family 39 member 6)
- SLC40A1 (solute carrier family 40 member 1)
- SMG8 (SMG8 nonsense mediated mRNA decay factor)
- SNPH (syntaphilin)
- SPOPL (speckle type BTB/POZ protein like)
- SRP9 (signal recognition particle 9)
- STMND1 (stathmin domain containing 1)
- SUCO (SUN domain containing ossification factor)
- TBC1D9 (TBC1 domain family member 9)
- TC2N (tandem C2 domains, nuclear)
- TEX19 (testis expressed 19)
- TPRG1 (tumor protein p63 regulated 1)
- TSNAX (translin associated factor X)
- TSNAX-DISC1 (TSNAX-DISC1 readthrough (NMD candidate))
- UEVLD (UEV and lactate/malate dehyrogenase domains)
- UHMK1 (U2AF homology motif kinase 1)
- WDR26 (WD repeat domain 26)
- XBP1 (X-box binding protein 1)
- ZBTB41 (zinc finger and BTB domain containing 41)
- ZNF281 (zinc finger protein 281)
- ZNF92 (zinc finger protein 92)
- ZNHIT6 (zinc finger HIT-type containing 6)
- ZSCAN20 (zinc finger and SCAN domain containing 20)
